Gene set: sulfotransferase
Species: Homo sapiens
Database: Harmonizome dataset GeneRIF Biological Term Annotations
Set type: biological term
Association: gene-biological term associations from literature-supported statements describing functions of genes
Measurement: association by literature curation

Genes (22):
BPNT2, CHST14, CHST6, COMT, GAL3ST3, GATA6, HS3ST5, LHCGR, MAPK14, NDST1, NEWENTRY, NFE2L2, NR5A1, STS, SULT1A1, SULT1A3, SULT1E1, SULT2A1, SULT2B1, TNF, TPST1, TPST2
